microRNA set: UAUGCGA
Species: Mus musculus
Database: miEAA, miRBase Seed family mature

microRNAs (1):
- mmu-miR-5136
